MYB (MYB proto-oncogene, transcription factor)
Homo sapiens, ChEA3 tissue library, urinary

Content: genes co-expressed with the factor in samples of this tissue

Co-expressed genes (300):
TMIGD2, TCF7, BACH2, SLA2, CD5, RP11-572F4.1, VAV1, IL12RB2, TRBV5-1, PSTPIP1, CTD-2017C7.3, STK4, CACNG1, ADGRG3, CXorf65, EIF4EP1, TRBV25-1, TRBV7-9, CCL22, SINHCAFP1, GZMB, RPS21P1, ATP6V0A2, OGFOD1P1, IL2RA,
LGALS12, IL10, RP1-281H8.3, RPS16P5, RP11-571F15.2, CD96, RASGRP4, CWF19L1, RPS2P24, AC011742.3, KLHL10, ITGAL, TRBV6-1, NPBWR2, OR5BB1P, CLC, MTCO3P24, TRGV10, RP11-214K3.5, LRRC37A9P, DOK3, RNF125, HNRNPA1P29, ADGRE3, PGAM4P1,
MOCS3, RP4-738P11.4, IKZF1, RP11-224O19.4, IGHV3-29, RP4-742C19.12, RP11-417N10.5, TRAV22, TRAJ20, RP11-34E5.4, TRAJ49, SFR1P1, RP11-3K24.3, TRGV7, RP5-1042K10.12, P2RY8, RP11-343C2.10, TRAV20, RP11-603B13.1, OR5AR1, GS1-69O6.1, GLUD1P4, RP11-558F24.2, FPR2, TRBVB,
PGBD4P1, LL22NC03-48A11.14, CCR3, CD28, RP3-522P13.2, RP11-73E6.2, OR5A1, RP11-163O19.16, PYHIN5P, TRBV6-3, CD226, RPL5P31, RP11-700E23.3, CCR7, PRSS33, TRAJ36, ALG3P1, TRGV9, MTCO3P8, ACOD1, NDUFB4P10, RP11-413E1.2, OR52P2P, TRBV29OR9-2, TRBV6-2,
OR5B12, AC024937.2, RP11-44K6.5, MMP8, SDCBPP1, RP11-397E7.1, SLC16A10, IGHV6-1, MCEMP1, TRAV35, OR2G3, OR5B21, RP11-667K14.8, RP4-612B18.3, RP11-388E23.4, OR4A8, RP11-627K11.3, RP3-425C14.6, AC006116.13, SHCBP1L, RP11-116B19.2, RP11-720N19.1, TRBV6-5, YPEL5P2, ZNF490,
TRAV24, KLRB1, SDS, IL9RP3, RP11-548N1.1, MTND4LP11, OR1J1, GAPDHP21, AOX2P, LY9, STARP1, AC079199.2, CBL, RUBCN, TRAJ50, RP11-155N3.4, CLEC17A, IL2RG, H2AZP6, RP11-132E11.4, FBXO36, IL7R, ZC3H12D, RP11-56H16.1, RP11-106J23.1,
PRG2, TEX13C, GAPT, RP11-697H9.5, CD33, LLNLR-271C9.1, TRGV5P, AC002400.1, ABHD1, RP5-1174J21.2, RPL38P1, RHOH, PADI4, AC019206.1, MBOAT4, KRTAP8-1, RP11-247I13.6, OR52P1, RP11-295P22.4, CTD-2370N5.3, GNLY, CYCSP11, AC025335.1, RUNDC3A, TRBV24-1,
TNFRSF13C, AC002075.3, P2RY10, CASKP1, RP11-481K16.2, PTPRC, GPR171, RP11-62J1.3, UTS2, CSTF1, RP11-893G17.4, ASS1P12, YWHAQP6, TRBV5-4, FFAR1, TRIM58, CTD-2010I16.1, SPIB, MXD1, QRSL1P3, ODCP, C9orf153, SHLD2P2, LIPN, KIR2DL4,
AC103563.2, AC128677.3, OR51V1, IGKV3D-7, RP11-792A8.3, RPL31P56, FCMR, RP11-573M3.3, CASP2, FAM74A4, ACTN4P2, RP11-286H14.1, DDI1, TRGVB, TRAV12-3, MTND5P17, C1GALT1P3, ATP5MFP6, SLC16A6, IGHV3-76, SPN, DDX11L16, NIBAN3, ZNF831, NLRC3,
IL40, RP11-465I4.3, TUBB1, TRBJ2-7, CCDC157, PIK3R5, LRRC37A15P, RP11-640N20.5, ARIH2, KLF3P1, WIPF1, RP11-263K4.1, CRLF3, CMA1, PHF12, RP11-176H8.3, CEP76, RP11-58E21.1, CCR4, PPP2R5C, RP11-392A14.9, ZC3H10, TRBV10-1, SLC9A7, IL2RB,
PDE3B, TNFSF14, RP13-130D24.1, TMEM156, RPS12P27, MTND4P1, SLC4A10, SIN3A, DCAF4L2, SH2D2A, RP11-390F4.2, TBP, AC013474.4, PDSS1P1, CCR6, OR51R1P, RPS6KB1, RP11-170L3.4, RP11-173E2.1, RP11-680E19.1, IRF4, RP11-60E8.2, CIROZ, FCAR, DPEP3,
BCL2L11, XXBAC-B476C20.11, KCNA3, HNRNPA3P9, CTD-2302E22.5, OR7E115P, TIMM9P1, SLC19A4P, RP11-249L21.2, KLHL6, RP11-849H4.2, LRRC10B, LAT2, TRAJ18, TRDJ3, AC092580.2, ZNF519P4, TRAJ2, CNR2, TRAT1, S1PR4, RP11-52B19.10, HRH4, RP11-364B6.2, FAM117A
